# epiphyseal stalk

Organism: Danio rerio
Source: Alliance of Genome Resources curated wild-type expression
Aspect: zebrafish anatomy

The stalk emanates from the diencephalic roof at a left-of-medial position.

Genes expressed here (1):
- aanat2 (aralkylamine N-acetyltransferase 2): (Adult, RNA in situ) PMID:10499549

Identifier: ZFA:0001292
Synonyms: pineal stalk
Parent terms: is a anatomical entity; is a portion of tissue; part of pineal complex
